microRNA set: PPIP5K2
Species: Homo sapiens
Database: miEAA, miRTarBase mature

microRNAs (64):
hsa-miR-1225-3p hsa-miR-1233-3p hsa-miR-1277-5p hsa-miR-136-3p hsa-miR-145-3p hsa-miR-15a-5p hsa-miR-15b-5p hsa-miR-16-5p hsa-miR-186-3p hsa-miR-190a-3p hsa-miR-195-5p hsa-miR-26a-1-3p hsa-miR-26a-2-3p hsa-miR-3159 hsa-miR-3160-5p hsa-miR-3190-3p hsa-miR-340-5p hsa-miR-3613-3p hsa-miR-374a-3p hsa-miR-424-5p hsa-miR-4252 hsa-miR-4289 hsa-miR-4291 hsa-miR-4302 hsa-miR-4310
hsa-miR-4482-3p hsa-miR-4714-3p hsa-miR-4752 hsa-miR-4762-3p hsa-miR-497-5p hsa-miR-5011-5p hsa-miR-503-3p hsa-miR-506-5p hsa-miR-5189-3p hsa-miR-526b-5p hsa-miR-541-5p hsa-miR-545-3p hsa-miR-548ae-3p hsa-miR-548ah-3p hsa-miR-548aj-3p hsa-miR-548am-3p hsa-miR-548aq-3p hsa-miR-548e-5p hsa-miR-548j-3p hsa-miR-548p hsa-miR-548x-3p hsa-miR-551b-5p hsa-miR-5582-3p hsa-miR-578 hsa-miR-6077
hsa-miR-644a hsa-miR-670-3p hsa-miR-6717-5p hsa-miR-6731-3p hsa-miR-6807-5p hsa-miR-6833-5p hsa-miR-6838-5p hsa-miR-6861-5p hsa-miR-7-5p hsa-miR-7157-5p hsa-miR-7159-3p hsa-miR-8053 hsa-miR-885-5p hsa-miR-892c-5p
